GO term: alkane 1-monooxygenase activity
Species: Candida albicans SC5314
Database: Gene Ontology annotations
Description: Catalysis of the reaction: octane + reduced rubredoxin + O2 = 1-octanol + oxidized rubredoxin + H2O.
Identifier: GO:0018685
Synonyms: alkane 1-hydroxylase activity
Parent terms: is a oxidoreductase activity, acting on paired donors, with incorporation or reduction of molecular oxygen, reduced iron-sulfur protein as one donor, and incorporation of one atom of oxygen
Aspect: molecular function
Evidence codes: IDA direct assay

Genes annotated directly (1):
- ALK8 (Alk8p): enables, IDA PMID:17400174
